Organism: Drosophila melanogaster
Source: Alliance of Genome Resources curated wild-type expression

Genes expressed here (1):
- CdGAPr (Cd GTPase activating protein-related): (embryonic stage 13, RNA in situ) PMID:10842085; (embryonic stage 14, RNA in situ) PMID:10842085

Structure: abdominal segment 1 posterior compartment
Any embryonic segment posterior compartment (FBbt:00111532) that is part of some abdominal segment 1 (FBbt:00000022).
Identifier: FBbt:00007607
Parent terms: is a embryonic segment posterior compartment; part of abdominal segment 1; part of parasegment 7
